# PMC4896241-12885 2016 2263 MOESM1 ESM.xlsx-Sheet1-Additional File 1 Differentially Expressed Gene Products With PAK1 Phosphorylation Sites In OSCC Cells PAK1

Organism: Homo sapiens
Source: Enrichr library Rummagene kinases
Set type: gene sets mined from supplementary tables of open-access papers
Resource: https://rummagene.com/

Genes (18):
ABLIM1 ATP10B COL11A1 FAM53B GPX7 HP1BP3 HSPA4L IL1RN KLK13 PLA2G4A PRKAR2A RHOD SFRP4 SMARCC2 TCEA2 TOP3B VCAN WASHC4

Study: PMC4896241
